Organism: Caenorhabditis elegans
Source: WormBase anatomy annotations

Genes expressed here (1):
- dig-1 (Mesocentin): WBPaper00028377

Structure: SM2R.aap
post-embryonic cell of pedigree SM2R.aap
Identifier: WBbt:0007327
Parent terms: is a post-embryonic cell
